Organism: Mus musculus
Source: miEAA, GO Annotations indirect mature

microRNAs (3):
mmu-miR-7a-2-3p, mmu-miR-21a-3p, mmu-miR-7a-1-3p

microRNA set: negative regulation of dopamine uptake involved in synaptic transmission (GO:0051585)
